Pathway: adenosine nucleotides degradation II
Species: Mus musculus
Database: MouseCyc, ConsensusPathDB

Genes (5):
Ada Adad1 Adad2 Adarb1 Xdh
